TG(20:0/20:3n6/22:5(4Z,7Z,10Z,13Z,16Z))
Homo sapiens, Harmonizome dataset HMDB Metabolites of Enzymes

Link: http://www.hmdb.ca/metabolites/HMDB45963
Set type: metabolite
Association: protein-metabolite associations by manual literature curation
Measurement: association by literature curation

Genes (34):
- PNLIP (pancreatic lipase)
- PNPLA4 (patatin like domain 4, phospholipase and triacylglycerol lipase)
- CEL (carboxyl ester lipase)
- CD36 (CD36 molecule (CD36 blood group))
- MOGAT2 (monoacylglycerol O-acyltransferase 2)
- APOC3 (apolipoprotein C3)
- APOB (apolipoprotein B)
- CPT1B (carnitine palmitoyltransferase 1B)
- CPT2 (carnitine palmitoyltransferase 2)
- PNLIPRP1 (pancreatic lipase related protein 1)
- CETP (cholesteryl ester transfer protein)
- LIPC (lipase C, hepatic type)
- PNPLA3 (patatin like domain 3, 1-acylglycerol-3-phosphate O-acyltransferase)
- PLB1 (phospholipase B1)
- LIPG (lipase G, endothelial type)
- P4HB (prolyl 4-hydroxylase subunit beta)
- CPT1A (carnitine palmitoyltransferase 1A)
- CES1 (carboxylesterase 1)
- LIPF (lipase F, gastric type)
- LIPE (lipase E, hormone sensitive type)
- APOA4 (apolipoprotein A4)
- DGAT2 (diacylglycerol O-acyltransferase 2)
- LPL (lipoprotein lipase)
- PNLIPRP2 (pancreatic lipase related protein 2 (gene/pseudogene))
- MGLL (monoglyceride lipase)
- DGAT1 (diacylglycerol O-acyltransferase 1)
- APOA1 (apolipoprotein A1)
- LIPA (lipase A, lysosomal acid type)
- MOGAT3 (monoacylglycerol O-acyltransferase 3)
- SLC27A1 (solute carrier family 27 member 1)
- MOGAT1 (monoacylglycerol O-acyltransferase 1)
- APOA5 (apolipoprotein A5)
- APOE (apolipoprotein E)
- MTTP (microsomal triglyceride transfer protein)
